Organism: Homo sapiens
Source: Harmonizome dataset Pathway Commons Protein-Protein Interactions
Set type: interacting protein
Association: protein-protein associations from low-throughput or high-throughput protein-protein interaction data
Measurement: association by data aggregation

Genes (1159):
VAMP8, GOLGA3, SYK, ACSL1, ACADVL, TJP1, CACYBP, ALDH3A2, TUBB4A, AFG3L2, DSTN, IWS1, RPL8, GEMIN2, COMMD3, GID8, SLC25A18, AP2A1, RPL19, OAT, DNAJA4, PTRH2, KLC2, MYL6B, HEATR1,
SEPTIN2, VPS37B, COPE, POLR2A, MED20, TRIM24, BPNT1, CCDC85C, CHP1, ASAH1, HBA2, CHMP2A, EIF2B2, PSMA2, ZWINT, STX17, DNMBP, ATP6V1D, ACAP2, MCAM, COBLL1, TOMM70, TRIP13, ATXN2L, ATP5MF,
POLDIP2, NOMO1, HNRNPA2B1, CCT4, PSMA1, CIP2A, GNPAT, STARD10, SLC37A4, CLPP, RPL29, RPL15, CHD3, CKM, CDK19, MLF2, LRP10, COMT, STXBP2, RASL11A, PPIB, RAB15, RPL22, RIMS1, PITPNB,
TPM3, GDI2, CKB, PFN1, HNRNPH1, TUBB8, VAC14, TACC3, ANXA1, DYNC1LI1, VIM, UQCRC1, HNRNPDL, SYNGR2, KLHDC2, VHL, TUBB3, TMEM161A, CDK1, MAP2K4, CD44, OSBPL10, USP9X, CALU, VPS25,
GLYR1, HLA-C, HAX1, NCAPG, ATP1B3, PGRMC1, TRRAP, CERS1, ASPSCR1, SNAP29, CPLX1, ACSL4, MOSPD2, SIGMAR1, PSMA7, ZFPL1, MED25, OXCT1, TMEM109, RPN2, EHD1, YWHAE, HSPA6, MYO1C, CDC42BPB,
PCYOX1, ATAD3A, QDPR, CHCHD3, C1QBP, SCAMP1, PLCB3, CNTRL, USP8, RABL3, PGAM5, ITGAV, BOLA2, ERO1A, UBE3C, SLC25A6, RPL5, RAB5A, VPS35, TAP2, CCT2, FLOT1, ALG1, ATP5PB, SEC22B,
CYCS, PHB1, PPP1CB, KRTCAP2, DYNLL1, PPT1, ACTB, FLNB, RACK1, PPP1R7, RAB2B, SNX14, LYPLAL1, EPB41L1, TBC1D1, MED13, PYCR2, TIMM50, SMURF2, RAP1GDS1, VDAC3, DDOST, COLGALT1, TARS2, PPP4R3A,
MYO1A, ADRM1, MED23, BLOC1S5, RPSA, YBX1, FDFT1, NCLN, CSTA, RPLP2, YME1L1, PIK3C2B, VAMP7, RPN1, BSG, YWHAG, SMC3, YWHAB, CENPV, FLG2, RAB33B, PSMD2, IPCEF1, SRP72, STOML2,
MSR1, RAB8A, ATP5F1D, MED8, SGPL1, TUBA4B, XPO4, MTX1, PEBP1, ARCN1, RPL18, MARS1, STT3A, ERLIN2, STX5, ZW10, HOOK1, NME2P1, PRKAR2A, PPP2CA, CAB39, PHB2, FAM186B, COG4, ARHGAP35,
NDUFS7, GNAI3, DOCK5, RPL36, HECTD1, SLC5A3, MAPK14, FAM162A, IQGAP1, KPNB1, IQCB1, CLPX, CCDC47, EXOC2, GPA33, FKBP8, TUFM, NEFM, SPTAN1, GOSR1, SPATA24, KRAS, BASP1, ERLIN1, ARL8A,
PIP, RAB5B, MCM2, PHACTR4, DCTN2, TMX1, RPA1, TMED2, TOM1, PDIA3, LMAN2, RAB1A, FYCO1, ABR, DSP, KIFC1, PCP4, NSMCE3, GDPD1, SCFD1, SCAMP2, EIF2D, COPA, GAPDH, STAT3,
RPL21, PLA2G4A, VASP, SYNJ2BP, SYNE2, MED24, MAD2L1, PKM, DDX39B, ABHD12, LGMN, SRP14, DTD1, ERC2, XRCC5, GLS, RMND1, NUDT3, STX12, ANXA2, EIF2B1, PPP1CA, SACM1L, ANXA11, KRT18,
CHM, DUSP3, BIN1, ACTN1, MAPRE1, VPS33A, ELOC, GSK3B, VPS18, SRPRB, S100A2, NSDHL, CNPY3, CCT5, NIPSNAP1, SNX12, EEF1B2, CAND1, AHSG, CRISPLD2, PSMD6, ABCC2, TUBB2A, KIF1A, ANXA4,
TUBB4B, ACSL3, STAMBPL1, PDCD6IP, MTOR, ATR, HLA-B, SMAD2, LAMP1, DDX20, PLS1, HSP90AB1, LAMP3, RAP1A, SAR1A, EEF1G, EPRS1, SCO2, RAC2, HGS, SNX13, PKN2, SERPINH1, HSPA5, PCBP2,
PSMB7, SLC1A5, TPM4, TUBA1C, ARF4, RSU1, FANCD2, SWAP70, KIF2A, KIF20B, TTI1, ELOB, TBC1D15, CADPS2, NDUFA13, SPECC1L, MED16, SDHA, ATP5F1B, IRS4, IST1, PSMB6, GOLGA2, TRIM28, ATP2B4,
SFXN1, RSF1, HADHB, MTDH, USH1C, DNAJA1, EEA1, STAG1, TMEM205, BZW1, NDUFA5, CCT7, PAFAH1B1, GET3, AUP1, UBE2V1, TFRC, LPCAT1, TIMM9, ELMO3, PGRMC2, EHD4, STXBP3, PRDX5, VAMP3,
CPT2, SVOPL, ZNG1F, SEPTIN11, ESYT1, MDH2, PSMB3, COG3, MED12, VAPB, TUBB6, IGHG1, XPOT, BAX, LDHAL6A, AP2A2, CNTNAP2, RPS6KA5, MAPK8, IPO8, TTC1, SCARB2, PSMA5, MAPK3, PGD,
FNBP1L, RTN4, KIF5B, EXOC8, PLEKHA2, PPP2R5C, VPS51, PTPN11, HACD3, GNB1, LDHB, TCP1, RHOC, GOLIM4, ATP1A1, PSMA4, MON2, ENO3, B3GNT1, GNB2, RUFY1, RAB43, EIF3M, SKP1, TRAP1,
WASHC4, STAT2, PSEN1, PCP4L1, NUP210, DIDO1, RALB, COPZ1, MAG, TUBA1A, MYO7B, ST13, TRAFD1, FLNC, IQGAP3, APMAP, SNX4, CHMP1B, PTTG1IP, CALR, ATP6V1C1, CPNE1, OCRL, MMS19, POLR2H,
TMED9, RAB35, RAB3C, RPA3, ATP5MG, PLEKHA5, DYNC1LI2, HACL2, SRSF2, CCT3, ARFGEF2, CSNK2A2, ACOT11, PRDX3, PARP1, M6PR, CHMP5, WRNIP1, PIN1, ANXA7, CHD4, MED9, FH, DHCR7, ATP6V1H,
EXOC5, ATP5MK, IMMT, SLC2A14, DES, TXN, HSD17B12, SNX1, ECH1, TNFAIP8, SLC25A3, STUB1, RAB21, BLOC1S6, EPHX1, NIBAN2, MAIP1, LTN1, FANCI, CYB5B, PSMC6, UNC93B1, TEC, CFL1, LRCH4,
UQCRFS1, CD63, APP, ATP5F1C, PPP3R1, PFDN2, SEPTIN8, MAPKAPK3, SPTLC1, EIF4A1, SEC16A, COPB1, PPP2R1A, SMN2, NDUFAF4, ARFGEF1, HUWE1, GOSR2, RPL7, UBE3B, DAD1, ZWILCH, GPAT4, TM9SF1, SMC2,
STAM, ATAD3B, FAR1, PHGDH, ATG7, PPP5C, TNS2, CLPB, CHCHD6, SLC7A1, CS, IPO7, SEPTIN9, AP3D1, UBE2K, HNRNPK, SPTLC2, ANXA6, RAB18, PTGES2, PLEKHH1, LIN7C, NOMO3, SLC25A1, FUBP1,
VPS36, PTK2, UNC45A, HADHA, EPS8, NISCH, LGR5, XPO7, PCNA, ATF2, RAB4A, RAPGEF4, GOLPH3, SNF8, ITGA11, DPM1, TP53BP2, ITGA3, RHOB, EPB41L2, GIGYF1, RINT1, MYL12A, RFT1, FAF2,
P4HB, BAG2, TUBA1B, AURKB, RDX, PRDX1, ACOT8, IMPDH2, SCFD2, ATP6V1C2, ATG5, RANBP17, MAPK8IP3, IKBKE, SHMT2, PLEKHG3, ILF3, RAN, SLC7A5, S100A11, NDUFS3, NUCLEOLIN, RPL26, C3, MED4,
PRKDC, MYDGF, PPP2CB, PSMA6, RPL27, SGK3, RPL4, DGKK, RAB6A, HSP90B1, GNAI1, RACGAP1, RPS27, AIFM1, RAB2A, CDIPT, ECSIT, DNM1, LDHA, HNRNPM, RDH13, CTNNA1, LMBR1, PSMB1, MIF,
STXBP1, HSPE1, GNB3, SNRPF, SMC1A, COPB2, LMAN1, SFN, ERGIC1, TUBA4A, RAB13, CLCC1, VPS28, GTF3C3, ULK3, PLEK2, TUBB, ATP6V0C, CTTN, TXLNG, SEC61B, RUVBL2, HK1, ARL8B, ITGB5,
AHNAK, SEC31A, DNM2, CAD, EXOC7, ITGA2, GCN1, VAMP2, COXFA4, MED13L, MYOF, SNX2, RHOA, USE1, GNAI2, AGR2, FLNA, WASF2, COX17, PLEKHA7, RPA2, DNAJC7, RAB11A, EIF2B4, RPL23,
ATP5PO, ANKRD11, CTNNB1, SLC30A9, TPM1, CAMK2G, ATP5PF, CLPTM1, GSTP1, DSTYK, CDC5L, DNAJA2, HSPA9, SLC16A1, CYB5R3, AP1B1, GAA, SCCPDH, RAD23A, ANXA9, RAP2B, TNPO3, ACTN4, HCFC1, PPP1R9B,
MED14, RANGAP1, TOR1AIP1, ALYREF, RPS6, STT3B, ATP6V1E1, WASL, STX18, RANBP1, VAT1, SEC61A1, HSPH1, SCAMP3, DST, FSCN1, AGPS, S100A10, MED27, CLIC1, RPL14, SV2A, DGKQ, VAV2, ASPH,
RPS28, BAZ1B, RIF1, SEL1L, GRB2, OSBPL8, EIF2B5, GOPC, SYN2, NDUFA8, KRT8, NRBP1, SLC2A1, NUP188, TBC1D4, GRPEL1, SHB, LRRC59, PGK1, MAP1B, COPG1, EPCAM, UFL1, RPL3, RPL12,
ATP2A3, MOGS, GNAS, GLUD1, TRAPPC4, AP1G1, LRPPRC, PPIF, ARL2, TNPO1, PEA15, ATP6V1G2, CSTF1, GSTM1, SEC23A, PGAM1, RAB11FIP1, RBSN, SLC25A33, VPS16, OSBP, DSG1, AKAP8L, SMC4, EZR,
SLC2A3, FCHO2, CKAP5, RABAC1, USP7, PSMB5, OPTN, VPS4A, ANXA3, MAPK7, TLN1, SDCBP, ATXN10, ADD1, VCP, TAGLN2, EMD, LETM1, HNRNPF, ARHGEF10L, VPS29, IQGAP2, AP1M2, MRPL16, PDS5B,
NPM1, RABL6, GBF1, RDH11, RRAS, TXNDC5, NUP93, PLEC, TNPO2, YWHAZ, CDK4, ATP2A2, MYH9, SPTBN1, DYNC1I2, EXOC1, LAMTOR3, NUDC, DLD, RRBP1, PABPC1, GPRC5A, DPYSL2, SNX3, EIF2S1,
ZMPSTE24, CLTC, MAP2K3, MARK2, BCAP31, CYP51A1, STX16, UQCRC2, ZFYVE1, ALDOA, TMED10, ITGB4, CCND1, RAB11FIP5, UCHL1, DTYMK, RPL17, CALCOCO2, SNAP23, CCDC50, CST4, CPNE3, RAC1, SH3BGRL2, KLC4,
TOMM22, ERGIC3, ESYT2, UBC, HSPA1B, ECPAS, VTA1, RAB1B, TLN2, HM13, RAB17, PPM1A, GUK1, MED15, STX4, UHRF1, CTNND1, EXOC6, TRIM21, COX5A, RAB10, VDAC2, NLRX1, FBXO2, EED,
HIRIP3, VTI1A, AGK, PLIN3, RTN3, ATP6V1B2, SRP68, KIF4A, UBQLN2, MLLT11, SLC25A4, MVP, DDAH1, RABEP1, HSPA8, RPS14, BCAP29, RAD23B, POLR2B, DOCK6, CANX, PITPNA, MYL6, EPS8L2, SPAG5,
IGF2BP2, RAB3GAP1, NUP50, RPLP1, TMEM33, ERP29, RPS4X, VDAC1, ATP6V1A, CISD2, ANGPT2, SEPTIN10, EXOC3, YWHAQ, SNPH, PLEKHF2, KRT7, SSR3, DCTN3, ENO1, XPO1, TOMM34, ITGA6, ATP6V1G1, SCP2,
NSF, THBS1, RALA, HSP90AA1, SLC25A11, TECR, TAP1, LOX, GNA11, RUVBL1, VPS33B, STARD5, ATP5PD, MSN, TIMM10, PDCD4, EEF1D, HLA-A, RFC3, BET1, SFT2D3, RPS3A, GTF3C5, GDI1, PPIA,
SLC25A10, DDB1, CDCP1, NDUFAF3, VAPA, SSR4, CHMP1A, RBBP4, VIPAS39, SLC25A5, STX3, PDCD10, COX6C, MED26, CEPT1, GRB10, MAPK1, LPCAT2, CCDC124, URGCP, SEPTIN14, PRKAG1, ILKAP, MUC13, NDUFS2,
RAI14, LMO7, TPX2, AKT1, CNN2, RPL13, PDS5A, TM9SF2, SERBP1, ANXA5, GRIPAP1, PTOV1, WASHC2A, RAB11B, CEP290, HSPBP1, MARCKS, GPC4, SMAD4, MED29, RHEB, CDK5, PSMA3, RCN2, SYNGR1,
VPS26A, ATP5F1A, TRAPPC3, RAB7A, ARHGAP8, PNKD, RANBP9, SNX5, EIF2B3, HTT, IARS1, MDH1, CSE1L, DIAPH1, FRMPD3, SQOR, DHRS7, CYC1, ITGB1, ARL1, TM9SF4, TBCD, DHRS7B, ATM, EIF5A,
PPP6C, NAP1L1, STEAP3, HSPD1, AP2B1, CALB1, EPHA2, DNAJB12, RBX1, SSR1, GLUD2, SLC3A2, COX4I1, CAT, DOCK1, STIP1, PRKAB1, TIMM23, AHCY, GIGYF2, TJP2, PRKCD, RNH1, AIDA, PDCD6,
BCCIP, PRAF2, CAP1, NRAS, HNRNPD, PTP4A1, RAB9A, AKT1S1, PDIA4, VPS4B, ARAP1, TWF2, ALB, PCBP1, CDC42, RPL6, ARF1, UBE2C, FGD4, TPI1, CKMT1A, SLC25A12, RAB19, CSNK1A1, ARL6IP1,
STAT1, MDN1, PLA2G4B, CCNC, NRF1, NAPG, TACSTD2, CD9, RPL23A, UBL4A, TXLNA, PTPN1, DNAJC11, NUP205, NACA, PIKFYVE, CALM1, EPS8L3, DRC4, GANAB, BAZ1A, RRAS2, PPP2R1B, JAK1, PSMB2,
MTA2, EEF1A1, SDF4, RAB23, XPO5, EXOC4, RHOT2, SUCLA2, IRAK1, CAPRIN1, KLC1, CLTA, GEMIN4, MED17, HRNR, DCD, RAB12, CASK, UCHL3, DYNC1H1, HSPB1, SLC25A13, RHOT1, CAPZB, KPNA2,
SEPTIN7, NOP58, RAB5C, ANKAR, EEF2, RPL35, PIK3R1, ADAM10, ATP6V0D1

Gene list: RAB14
RAB14, member RAS oncogene family. RAB14 belongs to the large RAB family of low molecular mass GTPases that are involved in intracellular membrane trafficking. These proteins act as molecular switches that flip between an inactive GDP-bound state and an active GTP-bound state in which they recruit downstream effector proteins onto membranes (Junutula et al., 2004 [PubMed 15004230]).[supplied by OMIM, Mar 2009] (NCBI Entrez Gene Database, 51552)
Link: http://www.ncbi.nlm.nih.gov/gene/51552
